# mevastatin

Organism: Homo sapiens
Source: Harmonizome dataset Guide to Pharmacology Chemical Ligands of Receptors
Set type: ligand (chemical)
Association: receptor-ligand (chemical) associations by expert curation
Measurement: association by literature curation

A carboxylic ester that is pravastatin that is lacking the allylic hydroxy group and in which the lactone moiety has been hydrolysed to the corresponding delta-hydroxy-carboxylic acid. A hydroxymethylglutaryl-CoA reductase inhibitor (statin) isolated from Penicillium citrinum and from Penicillium brevicompactum, its clinical use as a lipid-regulating drug ceased following reports of toxicity in animals. (Chemical Entities of Biological Interest Ontology, CHEBI_34848)

Genes (1):
- HMGCR (3-hydroxy-3-methylglutaryl-CoA reductase)

Link: http://www.guidetopharmacology.org/GRAC/LigandDisplayForward?ligandId=3031
